# abnormal cellular cholesterol metabolism

Organism: Mus musculus (genes given as human orthologs)
Source: Harmonizome dataset MPO Gene-Phenotype Associations
Set type: phenotype
Association: gene-phenotype associations from phenotyping studies of knockout mice
Measurement: association by various assays depending on phenotype

impaired regulation of cellular cholesterol levels (Mammalian Phenotype Ontology, MP_0003191)

Genes (14):
- RXRB (retinoid X receptor beta)
- APOA1 (apolipoprotein A1)
- ABCA12 (ATP binding cassette subfamily A member 12)
- SPTLC2 (serine palmitoyltransferase long chain base subunit 2)
- ABCA1 (ATP binding cassette subfamily A member 1)
- NR1H3 (nuclear receptor subfamily 1 group H member 3)
- P2RY13 (purinergic receptor P2Y13)
- HP (haptoglobin)
- ABCG1 (ATP binding cassette subfamily G member 1)
- CAV1 (caveolin 1)
- NR1H2 (nuclear receptor subfamily 1 group H member 2)
- NCEH1 (neutral cholesterol ester hydrolase 1)
- APOF (apolipoprotein F)
- NPC1 (NPC intracellular cholesterol transporter 1)

Link: http://www.informatics.jax.org/searches/Phat.cgi?id=MP:0003191
